Organism: Mus musculus
Source: Alliance of Genome Resources disease annotations
Evidence codes: IEA electronic annotation

Associated genes (6):
- Slc1a7 (solute carrier family 1 (glutamate transporter), member 7): implicated via orthology, IEA based on Eaat1 (Dme)
- Slc1a3 (solute carrier family 1 (glial high affinity glutamate transporter), member 3): implicated via orthology, IEA based on Eaat1 (Dme), SLC1A3 (Hsa)
- Slc1a6 (solute carrier family 1 (high affinity aspartate/glutamate transporter), member 6): implicated via orthology, IEA based on Eaat1 (Dme)
- Slc1a1 (solute carrier family 1 (neuronal/epithelial high affinity glutamate transporter, system Xag), member 1): implicated via orthology, IEA based on Eaat1 (Dme)
- Slc1a4 (solute carrier family 1 (glutamate/neutral amino acid transporter), member 4): implicated via orthology, IEA based on Eaat1 (Dme)
- Slc1a5 (solute carrier family 1 (neutral amino acid transporter), member 5): implicated via orthology, IEA based on Eaat1 (Dme)

Disease: episodic ataxia type 6
An episodic ataxia that is characterized by nystagmus and dysarthria, and has material basis in autosomal dominant inheritance of mutation in the SLC1A3 gene.
Identifier: DOID:0050994
Synonyms: EA6; SLC1A3-RELATED CONDITION
Parent terms: is a cerebellar ataxia; is a episodic ataxia
